microRNA set: regulation of nitric oxide biosynthetic process (GO:0045428)
Species: Rattus norvegicus
Database: miEAA, GO Annotations indirect mature

microRNAs (4):
rno-miR-124-3p, rno-miR-320-3p, rno-miR-1-3p, rno-miR-206-3p
